Compounds and their targets, DrugCentral
Organism: Candida glabrata (strain ATCC 2001 / CBS 138 / JCM 3761 / NBRC 0622 / NRRL Y-65)

acetazolamide: Carbonic anhydrase (Q6FTL6; pKi 7.96; enzyme)
brinzolamide: Carbonic anhydrase (Q6FTL6; pKi 5.36; enzyme)
celecoxib: Carbonic anhydrase (Q6FTL6; pKi 6.94; enzyme)
dichlorphenamide: Carbonic anhydrase (Q6FTL6; pKi 6.95; enzyme)
dorzolamide: Carbonic anhydrase (Q6FTL6; pKi 5.18; enzyme)
ethoxzolamide: Carbonic anhydrase (Q6FTL6; pKi 5.51; enzyme)
mafenide: Carbonic anhydrase (Q6FTL6; pKi 6.06; enzyme)
methazolamide: Carbonic anhydrase (Q6FTL6; pKi 6.93; enzyme)
sulfanilamide: Carbonic anhydrase (Q6FTL6; pKi 5.1; enzyme)
sulpiride: Carbonic anhydrase (Q6FTL6; pKi 6.95; enzyme)
tavaborole: Carbonic anhydrase (Q6FTL6; pKi 7.14; enzyme)
topiramate: Carbonic anhydrase (Q6FTL6; pKi 6.96; enzyme)
valdecoxib: Carbonic anhydrase (Q6FTL6; pKi 7.01; enzyme)
zonisamide: Carbonic anhydrase (Q6FTL6; pKi 6.94; enzyme)
